Cipargamin
Homo sapiens, Probes & Drugs

Targets (5):
- CYP2C9 (cytochrome P450 family 2 subfamily C member 9): biochemical pActivity 5.27
- KCNH2 (potassium voltage-gated channel subfamily H member 2): inhibitor; biochemical pActivity 4.52
- PFATPASE4: inhibitor; drug target
- ATP4: biochemical pActivity 9.15
- ADORA3 (adenosine A3 receptor): inhibitor; biochemical pActivity 5.08
